FAM219A (Homo sapiens): relations recorded in MSigDB transcription factor motif sets

FAM219A has its expression controlled by ATF3; E2F1; ELK1; GABPA; GABPB2; GTF3A; KLF12; LEF1; MAFG; MAZ; MIF; MTF1; NRF1; PAX8; POU3F2; RFX1; SP1; SPI1; TCF3; TFAP4; TFDP1; TP53.